Organism: Homo sapiens
Source: PathWhiz, Enrichment Map gene sets

Genes (14):
- ACAA2 (acetyl-CoA acyltransferase 2)
- ACADL (acyl-CoA dehydrogenase long chain)
- ACADM (acyl-CoA dehydrogenase medium chain)
- ACADS (acyl-CoA dehydrogenase short chain)
- ACADSB (acyl-CoA dehydrogenase short/branched chain)
- ACADVL (acyl-CoA dehydrogenase very long chain)
- ACAT1 (acetyl-CoA acetyltransferase 1)
- ACSL1 (acyl-CoA synthetase long chain family member 1)
- CPT1A (carnitine palmitoyltransferase 1A)
- CPT2 (carnitine palmitoyltransferase 2)
- ECHS1 (enoyl-CoA hydratase, short chain 1)
- GCDH (glutaryl-CoA dehydrogenase)
- HADHA (hydroxyacyl-CoA dehydrogenase trifunctional multienzyme complex subunit alpha)
- HADHB (hydroxyacyl-CoA dehydrogenase trifunctional multienzyme complex subunit beta)

Pathway: Short-Chain Acyl-CoA Dehydrogenase Deficiency (SCAD Deficiency)
Identifier: PW000108
